# tRNA-queuosine(34) galactosyltransferase activity

Organism: Macaca mulatta
Source: Gene Ontology annotations
Aspect: molecular function
Evidence codes: IBA biological aspect of ancestor

Catalysis of the reaction: queuosine34 in tRNA + UDP-alpha-D-galactose = H+ + O-5''-beta-D-galactosylqueuosine34 in tRNATyr + UDP. Substrates include tRNA(Tyr) and tRNA(Asp).

Genes annotated directly (1):
- QTGAL (queuosine-tRNA galactosyltransferase): enables, IBA

Identifier: GO:0141125
Synonyms: tRNA queuosine(34) galactosyltransferase activity
Parent terms: is a UDP-galactosyltransferase activity; is a catalytic activity, acting on a tRNA
